Disease: allergic rhinitis
Species: Rattus norvegicus
Database: Alliance of Genome Resources disease annotations
Description: A rhinitis that is an allergic inflammation and irritation of the nasal airways involving sneezing, runny nose, nasal congestion, itching and tearing of the eyes caused by exposure to an allergen such as pollen, dust, mold, animal dander and droppings of cockroaches or house dust mites.
Identifier: DOID:4481
Synonyms: allergic rhinitides; ALRH; atopic rhinitis; non-seasonal allergic rhinitis; perenial allergic rhinitis; pollenosis
Parent terms: is a respiratory allergy; is a rhinitis
Evidence codes: IDA direct assay; IEA electronic annotation; IEP expression pattern; IMP mutant phenotype

Associated genes (113):
- Itgb2 (integrin subunit beta 2): marker, IEP PMID:12046991
- Npsr1 (neuropeptide S receptor 1): implicated via orthology, IEA based on NPSR1 (Hsa)
- F2rl1 (F2R like trypsin receptor 1): marker via orthology, IEA based on F2RL1 (Hsa)
- Rora (RAR-related orphan receptor A): implicated via orthology, IEA based on RORA (Hsa)
- Rnase3 (ribonuclease A family member 3): marker, IEP PMID:34799307
- Adipoq (adiponectin, C1Q and collagen domain containing): marker via orthology, IEA based on ADIPOQ (Hsa)
- Ctla4 (cytotoxic T-lymphocyte-associated protein 4): implicated via orthology, IEA based on CTLA4 (Hsa)
- Cyp2c66 (cytochrome P450, family 2, subfamily c, polypeptide 66): implicated via orthology, IEA based on CYP2C19 (Hsa)
- Il1r1 (interleukin 1 receptor type 1): implicated via orthology, IEA based on IL1R1 (Hsa)
- Gsto1 (glutathione S-transferase omega 1): marker via orthology, IEA based on GSTO1 (Hsa)
- Crlf2 (cytokine receptor-like factor 2): implicated via orthology, IEA based on CRLF2 (Hsa)
- Ccr5 (C-C motif chemokine receptor 5): marker via orthology, IEA based on CCR5 (Hsa)
- Chia (chitinase, acidic): marker via orthology, IEA based on CHIA (Hsa)
- Muc1 (mucin 1, cell surface associated): marker, IEP PMID:31425778 | implicated, IMP (Muc1<em1Cgen>) PMID:31425778; IMP PMID:31425778 | marker via orthology, IEA based on MUC1 (Hsa)
- Nod2 (nucleotide-binding oligomerization domain containing 2): implicated via orthology, IEA based on NOD2 (Hsa) | marker via orthology, IEA based on NOD2 (Hsa)
- Ccl5 (C-C motif chemokine ligand 5): marker via orthology, IEA based on CCL5 (Hsa)
- Cd86 (CD86 molecule): marker via orthology, IEA based on CD86 (Hsa)
- Il5 (interleukin 5): marker via orthology, IEA based on IL5 (Hsa) | marker, IEP PMID:24620662; IEP PMID:23934070
- Il1a (interleukin 1 alpha): implicated via orthology, IEA based on IL1A (Hsa)
- Chi3l3 (chitinase 3-like 3): marker via orthology, IEA based on CHIA (Hsa)
- Il10 (interleukin 10): marker via orthology, IEA based on IL10 (Hsa)
- Tbxa2r (thromboxane A2 receptor): implicated via orthology, IEA based on TBXA2R (Hsa)
- Dnah5 (dynein, axonemal, heavy chain 5): implicated via orthology, IEA based on DNAH5 (Hsa)
- Icam1 (intercellular adhesion molecule 1): marker via orthology, IEA based on ICAM1 (Hsa)
- Chial1 (chitinase acidic-like 1): marker via orthology, IEA based on CHIA (Hsa)
- Il18 (interleukin 18): implicated via orthology, IEA based on IL18 (Hsa)
- Bcl2 (BCL2, apoptosis regulator): marker, IEP PMID:15362690
- Pon1 (paraoxonase 1): marker via orthology, IEA based on PON1 (Hsa)
- Kdr (kinase insert domain receptor): marker via orthology, IEA based on KDR (Hsa)
- Scgb1a1 (secretoglobin family 1A member 1): marker via orthology, IEA based on SCGB1A1 (Hsa)
- Nr3c1 (nuclear receptor subfamily 3, group C, member 1): marker via orthology, IEA based on NR3C1 (Hsa)
- Tslp (thymic stromal lymphopoietin): marker via orthology, IEA based on TSLP (Hsa)
- Tlr7 (toll-like receptor 7): implicated via orthology, IEA based on TLR7 (Hsa)
- Prkg1 (protein kinase cGMP-dependent 1): marker, IEP PMID:24012634
- Tlr3 (toll-like receptor 3): marker via orthology, IEA based on TLR3 (Hsa)
- Cyp2c24 (cytochrome P450, family 2, subfamily c, polypeptide 24): implicated via orthology, IEA based on CYP2C19 (Hsa)
- Fga (fibrinogen alpha chain): implicated via orthology, IEA based on FGA (Hsa)
- Tgfb1 (transforming growth factor, beta 1): marker, IEP PMID:31368266
- Il13ra2 (interleukin 13 receptor subunit alpha 2): marker via orthology, IEA based on IL13RA2 (Hsa)
- Cd40 (CD40 molecule): marker via orthology, IEA based on CD40 (Hsa)
- Cyp2c55 (cytochrome P450, family 2, subfamily c, polypeptide 55): implicated via orthology, IEA based on CYP2C19 (Hsa)
- Tnc (tenascin C): implicated via orthology, IEA based on TNC (Hsa)
- RT1-A1 (RT1 class Ia, locus A1): marker via orthology, IEA based on HLA-G (Hsa)
- Pparg (peroxisome proliferator-activated receptor gamma): marker via orthology, IEA based on PPARG (Hsa)
- Il3 (interleukin 3): implicated via orthology, IEA based on IL3 (Hsa)
- Irak4 (interleukin-1 receptor-associated kinase 4): implicated via orthology, IEA based on IRAK4 (Hsa)
- Scgb3a2 (secretoglobin, family 3A, member 2): implicated via orthology, IEA based on SCGB3A2 (Hsa)
- F2 (coagulation factor II, thrombin): marker via orthology, IEA based on F2 (Hsa)
- Cma1 (chymase 1): marker via orthology, IEA based on CMA1 (Hsa)
- Ifngr1 (interferon gamma receptor 1): implicated via orthology, IEA based on IFNGR1 (Hsa)
- Tns1 (tensin 1): implicated via orthology, IEA based on TNS1 (Hsa)
- Xpc (XPC complex subunit, DNA damage recognition and repair factor): implicated via orthology, IEA based on XPC (Hsa)
- Ltc4s (leukotriene C4 synthase): implicated via orthology, IEA based on LTC4S (Hsa)
- Fcgr3a (Fc gamma receptor 3A): implicated via orthology, IEA based on FCGR3A (Hsa)
- RT1-B (RT1 class II, locus B): implicated via orthology, IEA based on HLA-DQB1 (Hsa)
- Lpp (LIM domain containing preferred translocation partner in lipoma): implicated via orthology, IEA based on LPP (Hsa)
- Mmp9 (matrix metallopeptidase 9): marker via orthology, IEA based on MMP9 (Hsa)
- Apoa4 (apolipoprotein A4): marker via orthology, IEA based on APOA4 (Hsa)
- Clec16a (C-type lectin domain containing 16A): implicated via orthology, IEA based on CLEC16A (Hsa)
- Nos3 (nitric oxide synthase 3): implicated via orthology, IEA based on NOS3 (Hsa)
- Ercc1 (ERCC excision repair 1, endonuclease non-catalytic subunit): implicated via orthology, IEA based on ERCC1 (Hsa)
- Mmp2 (matrix metallopeptidase 2): marker via orthology, IEA based on MMP2 (Hsa)
- Flg (filaggrin): implicated via orthology, IEA based on FLG (Hsa)
- Wdr36 (WD repeat domain 36): implicated via orthology, IEA based on WDR36 (Hsa)
- Abcb1a (ATP binding cassette subfamily B member 1A): implicated via orthology, IEA based on ABCB1 (Hsa)
- Il1b (interleukin 1 beta): marker via orthology, IEA based on IL1B (Hsa)
- Ccr2 (C-C motif chemokine receptor 2): marker via orthology, IEA based on CCR2 (Hsa)
- Ace (angiotensin I converting enzyme): implicated via orthology, IEA based on ACE (Hsa)
- Muc5ac (mucin 5AC, oligomeric mucus/gel-forming): marker, IEP PMID:22972875
- Il17f (interleukin 17F): marker via orthology, IEA based on IL17F (Hsa)
- Cd40lg (CD40 ligand): marker via orthology, IEA based on CD40LG (Hsa)
- Ccl2 (C-C motif chemokine ligand 2): marker via orthology, IEA based on CCL2 (Hsa)
- Tlr2 (toll-like receptor 2): marker via orthology, IEA based on TLR2 (Hsa) | implicated via orthology, IEA based on TLR2 (Hsa)
- RT1-Bb (RT1 class II, locus Bb): implicated via orthology, IEA based on HLA-DQB1 (Hsa)
- Il17a (interleukin 17A): implicated via orthology, IEA based on IL17A (Hsa) | marker via orthology, IEA based on IL17A (Hsa)
- Chit1 (chitinase 1): marker via orthology, IEA based on CHIT1 (Hsa)
- Cyp2c6 (cytochrome P450, family 2, subfamily C, polypeptide 6): implicated via orthology, IEA based on CYP2C19 (Hsa)
- Ccl12 (C-C motif chemokine ligand 12): marker via orthology, IEA based on CCL2 (Hsa)
- Abcb1b (ATP-binding cassette, sub-family B member 1B): implicated via orthology, IEA based on ABCB1 (Hsa)
- Il12rb1 (interleukin 12 receptor subunit beta 1): implicated via orthology, IEA based on IL12RB1 (Hsa)
- Il13 (interleukin 13): implicated via orthology, IEA based on IL13 (Hsa)
- Alox5 (arachidonate 5-lipoxygenase): marker via orthology, IEA based on ALOX5 (Hsa)
- Tacr1 (tachykinin receptor 1): marker, IEP PMID:12768696
- RT1-CE16 (RT1 class I, locus CE16): marker via orthology, IEA based on HLA-G (Hsa)
- Alox5ap (arachidonate 5-lipoxygenase activating protein): marker via orthology, IEA based on ALOX5AP (Hsa)
- RT1-CE11 (RT1 class I, locus CE11): marker via orthology, IEA based on HLA-G (Hsa)
- Ifng (interferon gamma): marker via orthology, IEA based on IFNG (Hsa) | implicated, IDA PMID:18510219
- RT1-CE2 (RT1 class I, locus CE2): marker via orthology, IEA based on HLA-G (Hsa)
- RT1-M3-1 (RT1 class Ib, locus M3, gene 1): marker via orthology, IEA based on HLA-G (Hsa)
- Vegfa (vascular endothelial growth factor A): marker via orthology, IEA based on VEGFA (Hsa)
- Il4 (interleukin 4): marker, IEP PMID:24620662 | marker via orthology, IEA based on IL4 (Hsa) | implicated via orthology, IEA based on IL4 (Hsa)
- Il2 (interleukin 2): marker via orthology, IEA based on IL2 (Hsa) | marker, IEP PMID:12592663
- Nod1 (nucleotide-binding oligomerization domain containing 1): marker via orthology, IEA based on NOD1 (Hsa) | implicated via orthology, IEA based on NOD1 (Hsa)
- Egr1 (early growth response 1): implicated via orthology, IEA based on EGR1 (Hsa)
- Emsy (EMSY transcriptional repressor, BRCA2 interacting): implicated via orthology, IEA based on EMSY (Hsa)
- RT1-A2 (RT1 class Ia, locus A2): marker via orthology, IEA based on HLA-G (Hsa)
- Ccl26 (C-C motif chemokine ligand 26): marker via orthology, IEA based on CCL26 (Hsa)
- Cat (catalase): marker via orthology, IEA based on CAT (Hsa)
- Glcci1 (glucocorticoid induced 1): implicated via orthology, IEA based on GLCCI1 (Hsa)
- RT1-CE1 (RT1 class I, locus1): marker via orthology, IEA based on HLA-G (Hsa)
- Hmox1 (heme oxygenase 1): marker via orthology, IEA based on HMOX1 (Hsa)
- Il25 (interleukin 25): marker via orthology, IEA based on IL25 (Hsa)
- Ptgs1 (prostaglandin-endoperoxide synthase 1): marker via orthology, IEA based on PTGS1 (Hsa)
- Nos2 (nitric oxide synthase 2): marker via orthology, IEA based on NOS2 (Hsa)
- Tlr4 (toll-like receptor 4): implicated via orthology, IEA based on TLR4 (Hsa)
- Bdnf (brain-derived neurotrophic factor): marker via orthology, IEA based on BDNF (Hsa)
- Gstp1 (glutathione S-transferase pi 1): implicated via orthology, IEA based on GSTP1 (Hsa)
- Tlr8 (toll-like receptor 8): implicated via orthology, IEA based on TLR8 (Hsa)
- Cxcr1 (C-X-C motif chemokine receptor 1): marker via orthology, IEA based on CXCR1 (Hsa)
- Cxcr2 (C-X-C motif chemokine receptor 2): marker via orthology, IEA based on CXCR2 (Hsa)
- Ccl11 (C-C motif chemokine ligand 11): implicated, IDA PMID:23089405
- Tlr9 (toll-like receptor 9): marker via orthology, IEA based on TLR9 (Hsa)
- Ighe (immunoglobulin heavy constant epsilon): implicated via orthology, IEA based on IGHE (Hsa)
